Organism: Macaca mulatta
Source: Gene Ontology annotations
Aspect: biological process
Evidence codes: IEA electronic annotation

Genes annotated directly (1):
- WNT4 (Wnt family member 4): involved in, IEA

GO term: female sex determination
The specification of female sex of an individual organism.
Identifier: GO:0030237
Parent terms: is a sex determination; part of multicellular organism development
